Transcription factor: SMAD1 (SMAD family member 1) (part 3 of 4)
Species: Homo sapiens
Database: TFLink, small- and large-scale evidence

Targets, continued:
MRPS11, MRPS12, MRPS14, MRPS15, MRPS16, MRPS17, MRPS18A, MRPS18B, MRPS18C, MRPS2, MRPS21, MRPS22, MRPS23, MRPS24, MRPS25, MRPS26, MRPS27, MRPS28, MRPS30, MRPS31, MRPS33, MRPS34, MRPS35, MRPS5, MRPS6,
MRPS7, MRRF, MRS2, MRTFA, MRTFB, MRTO4, MS4A1, MS4A14, MS4A3, MS4A4A, MS4A6A, MS4A6E, MS4A7, MSANTD2, MSANTD3, MSANTD4, MSH3, MSH4, MSH5, MSH6, MSI1, MSI2, MSL1, MSL2, MSL3,
MSLNL, MSMO1, MSMP, MSN, MSRA, MSRB1, MSRB2, MSRB3, MSS51, MST1, MST1R, MSTO1, MSX1, MT-ATP6, MT-ATP8, MT-CO1, MT-CO2, MT-CO3, MT-CYB, MT-ND1, MT-ND2, MT-ND3, MT-ND4, MT-ND4L, MT-ND5,
MT-ND6, MT1X, MT2A, MTA1, MTA2, MTA3, MTAP, MTARC1, MTARC2, MTBP, MTCH1, MTCH2, MTCL1, MTCL2, MTCP1, MTDH, MTERF1, MTERF3, MTERF4, MTF1, MTF2, MTFP1, MTFR1, MTFR2, MTG1,
MTG2, MTHFD1, MTHFD1L, MTHFD2, MTHFD2L, MTHFS, MTHFSD, MTIF2, MTIF3, MTLN, MTMR10, MTMR12, MTMR14, MTMR2, MTMR3, MTMR4, MTMR7, MTMR9, MTNAP1, MTNR1A, MTO1, MTOR, MTPAP, MTPN, MTR,
MTRES1, MTREX, MTRF1, MTRF1L, MTRFR, MTRNR2L1, MTRR, MTSS1, MTSS2, MTTP, MTURN, MTUS1, MTUS2, MTX1, MTX2, MTX3, MUC1, MUCL1, MUL1, MUS81, MUSK, MUTYH, MVB12A, MVD, MX1,
MX2, MXD1, MXD3, MXD4, MXI1, MYADM, MYB, MYBBP1A, MYBL1, MYBL2, MYBPC1, MYBPC2, MYBPH, MYBPHL, MYC, MYCBP2, MYCL, MYCN, MYD88, MYDGF, MYEF2, MYEOV, MYG1, MYH10, MYH2,
MYH9, MYL11, MYL12A, MYL12B, MYL3, MYL4, MYL5, MYL6, MYL6B, MYLIP, MYLK, MYLK3, MYLK4, MYNN, MYO10, MYO15B, MYO18A, MYO18B, MYO19, MYO1A, MYO1B, MYO1C, MYO1D, MYO1E, MYO1F,
MYO1G, MYO3A, MYO5B, MYO6, MYO7A, MYO9A, MYO9B, MYOF, MYOM1, MYOM2, MYOM3, MYORG, MYPOP, MYRF, MYRFL, MYSM1, MYT1L, MYZAP, MZB1, MZF1, MZT1, MZT2A, MZT2B, N4BP1, N4BP2,
N4BP2L2, N4BP3, NAA15, NAA16, NAA20, NAA30, NAA35, NAA38, NAA40, NAA50, NAA60, NAA80, NAAA, NAB1, NAB2, NABP1, NABP2, NACA, NACC1, NACC2, NADK, NADK2, NADSYN1, NAE1, NAF1,
NAGA, NAGK, NAGLU, NAIF1, NALCN, NALF1, NAMPT, NANOS3, NANP, NANS, NAP1L1, NAP1L4, NAPA, NAPB, NAPEPLD, NAPG, NAPRT, NAPSA, NARF, NARS1, NARS2, NASP, NAT1, NAT10, NAT14,
NAV1, NAV2, NAV3, NAXD, NAXE, NBAS, NBEA, NBEAL1, NBEAL2, NBL1, NBN, NBPF1, NBPF3, NBR1, NCAM1, NCAM2, NCAPD2, NCAPD3, NCAPG, NCAPG2, NCAPH, NCAPH2, NCBP1, NCBP2, NCBP2AS2,
NCBP2L, NCBP3, NCDN, NCEH1, NCF2, NCF4, NCK1, NCKAP1, NCKAP5L, NCKIPSD, NCLN, NCOA1, NCOA2, NCOA3, NCOA4, NCOA5, NCOA7, NCOR1, NCOR2, NCR1, NCS1, NCSTN, NDC1, NDC80, NDE1,
NDEL1, NDFIP1, NDFIP2, NDNF, NDOR1, NDRG1, NDRG2, NDRG3, NDRG4, NDST1, NDST2, NDST3, NDST4, NDUFA10, NDUFA11, NDUFA12, NDUFA2, NDUFA3, NDUFA5, NDUFA6, NDUFA7, NDUFA9, NDUFAB1, NDUFAF1, NDUFAF3,
NDUFAF4, NDUFAF5, NDUFAF6, NDUFAF7, NDUFAF8, NDUFB1, NDUFB10, NDUFB11, NDUFB3, NDUFB4, NDUFB5, NDUFB6, NDUFB7, NDUFB9, NDUFC1, NDUFC2, NDUFC2-KCTD14, NDUFS1, NDUFS2, NDUFS3, NDUFS4, NDUFS5, NDUFS6, NDUFS7, NDUFS8,
NDUFV1, NDUFV2, NDUFV3, NEBL, NECAB2, NECAB3, NECAP1, NECAP2, NECTIN1, NECTIN2, NECTIN3, NEDD1, NEDD4, NEDD4L, NEDD8, NEDD8-MDP1, NEDD9, NEGR1, NEIL1, NEIL2, NEIL3, NEK1, NEK10, NEK11, NEK2,
NEK4, NEK5, NEK6, NEK7, NEK8, NEK9, NELFA, NELFB, NELFCD, NELFE, NELL2, NEMF, NEMP1, NEMP2, NENF, NEO1, NES, NET1, NETO2, NEU1, NEU4, NEURL2, NEURL3, NEURL4, NEUROG1,
NEUROG2, NEXN, NF1, NF2, NFASC, NFAT5, NFATC1, NFATC2, NFATC2IP, NFATC3, NFATC4, NFE2, NFE2L1, NFE2L2, NFE2L3, NFIA, NFIB, NFIC, NFIL3, NFIX, NFKB2, NFKBIA, NFKBIB, NFKBID, NFKBIE,
NFKBIL1, NFKBIZ, NFRKB, NFS1, NFU1, NFX1, NFYA, NFYB, NFYC, NGDN, NGEF, NGLY1, NGRN, NHEJ1, NHERF1, NHERF2, NHLRC1, NHLRC2, NHLRC3, NHS, NHSL1, NHSL2, NHSL3, NIBAN1, NIBAN2,
NIBAN3, NICN1, NID1, NID2, NIF3L1, NIFK, NIN, NINJ1, NINJ2, NINL, NIP7, NIPA1, NIPA2, NIPAL1, NIPAL2, NIPAL3, NIPBL, NIPSNAP1, NIPSNAP2, NIPSNAP3A, NISCH, NIT1, NIT2, NKAIN2, NKAIN4,
NKAP, NKAPD1, NKD1, NKD2, NKG7, NKIRAS1, NKIRAS2, NKRF, NKTR, NKX1-2, NKX2-5, NKX3-2, NKX6-3, NLE1, NLGN1, NLGN2, NLN, NLRC4, NLRC5, NLRP1, NLRP12, NLRP2, NLRP3, NLRP6, NLRP7,
NLRX1, NMD3, NME1, NME2, NME3, NME4, NME6, NME9, NMNAT1, NMRAL1, NMRK1, NMT1, NMT2, NMU, NMUR1, NNMT, NOA1, NOB1, NOC2L, NOC3L, NOC4L, NOCT, NOD1, NODAL, NOG,
NOL10, NOL11, NOL12, NOL3, NOL4, NOL4L, NOL6, NOL7, NOL8, NOL9, NOLC1, NOM1, NONO, NOP10, NOP14, NOP16, NOP2, NOP53, NOP56, NOP58, NOP9, NOS1AP, NOS3, NOSIP, NOSTRIN,
NOTCH1, NOTCH3, NOTO, NOTUM, NOX4, NOX5, NOXA1, NOXO1, NPAS1, NPAS3, NPAT, NPC1, NPC2, NPDC1, NPEPL1, NPEPPS, NPFF, NPFFR1, NPHP1, NPHP3, NPHP4, NPHS1, NPIPB2, NPL, NPLOC4,
NPM1, NPM3, NPPB, NPR1, NPR2, NPR3, NPRL3, NPTN, NPTX1, NPTX2, NPW, NPY1R, NPY2R, NQO1, NQO2, NR0B2, NR1D1, NR1D2, NR1H2, NR1H3, NR2C1, NR2C2, NR2C2AP, NR2F1, NR2F2,
NR2F6, NR3C1, NR3C2, NR4A1, NR4A2, NR4A3, NR5A2, NR6A1, NRARP, NRAS, NRBF2, NRBP1, NRBP2, NRCAM, NRDC, NRDE2, NREP, NRF1, NRG1, NRG2, NRG4, NRIP1, NRIP3, NRL, NRM,
NRN1, NRN1L, NRP1, NRP2, NRROS, NRSN1, NRSN2, NRTN, NRXN1, NRXN2, NRXN3, NSA2, NSD1, NSD2, NSD3, NSFL1C, NSG2, NSL1, NSMAF, NSMCE1, NSMCE2, NSMCE3, NSMCE4A, NSMF, NSRP1,
NSUN2, NSUN3, NSUN4, NSUN5, NSUN6, NSUN7, NT5C, NT5C2, NT5C3A, NT5DC1, NT5DC2, NT5DC3, NT5DC4, NT5E, NT5M, NTAN1, NTAQ1, NTF3, NTHL1, NTMT1, NTNG1, NTPCR, NTRK1, NTRK2, NTRK3,
NTS, NUAK1, NUB1, NUBP1, NUBP2, NUBPL, NUCB1, NUCB2, NUCKS1, NUCLEOLIN, NUDC, NUDCD1, NUDCD2, NUDCD3, NUDT1, NUDT11, NUDT14, NUDT15, NUDT16, NUDT16L1, NUDT17, NUDT18, NUDT19, NUDT21, NUDT22,
NUDT3, NUDT4, NUDT4B, NUDT5, NUDT6, NUDT7, NUDT8, NUDT9, NUF2, NUFIP1, NUFIP2, NUGGC, NUMA1, NUMB, NUMBL, NUP107, NUP133, NUP153, NUP155, NUP160, NUP188, NUP205, NUP210, NUP214, NUP35,
NUP37, NUP42, NUP43, NUP50, NUP54, NUP58, NUP62, NUP62CL, NUP85, NUP88, NUP93, NUP98, NUS1, NUSAP1, NUTF2, NUTM1, NVL, NWD1, NWD2, NXF1, NXN, NXPE3, NXPH1, NXPH3, NXT1,
NXT2, NYAP1, NYNRIN, OARD1, OAS1, OAS2, OAT, OAZ1, OAZ3, OBSCN, OBSCN-AS1, OBSL1, OCC1, OCEL1, OCIAD1, OCIAD2, OCLN, OCRL, OCSTAMP, ODAD1, ODAD3, ODAD4, ODAM, ODC1, ODF2,
ODR4, OFCC1, OFD1, OGDH, OGDHL, OGFOD1, OGFOD2, OGFOD3, OGFR, OGFRL1, OGG1, OGT, OIP5, OLA1, OLFM1, OLFM2, OLFM3, OLFML1, OLFML2B, OLFML3, OLIG2, OLR1, OMA1, OMG, OMP,
ONECUT3, OPA1, OPA3, OPLAH, OPN3, OPN5, OPRD1, OPRL1, OPTN, OR10J3, OR12D3, OR13G1, OR2AT4, OR51B4, OR51B5, OR51D1, OR52E5, OR5BS1, OR6C4, OR8B8, OR8S1, ORAI1, ORAI3, ORC1, ORC2,
ORC3, ORC4, ORC5, ORC6, ORMDL1, ORMDL2, ORMDL3, OS9, OSBP, OSBP2, OSBPL10, OSBPL11, OSBPL3, OSBPL6, OSBPL7, OSBPL8, OSBPL9, OSCAR, OSCP1, OSER1, OSGEP, OSGEPL1, OSGIN1, OSGIN2, OSM,
OSR2, OST4, OSTC, OSTF1, OSTM1, OTUB1, OTUB2, OTUD1, OTUD3, OTUD4, OTUD5, OTUD6B, OTUD7A, OTUD7B, OTULIN, OTX1, OTX2, OVCA2, OVGP1, OVOL2, OXA1L, OXCT1, OXLD1, OXNAD1, OXR1,
OXSM, OXSR1, OXT, OXTR, P2RX1, P2RX4, P2RX5, P2RX6, P2RY1, P2RY10, P2RY11, P2RY12, P2RY14, P2RY2, P2RY6, P2RY8, P3H1, P3H3, P4HA1, P4HA2, P4HA3, P4HB, P4HTM, PA2G4, PAAF1,
PAAT, PABIR1, PABIR2, PABIR3, PABPC1, PABPC1L, PABPC4, PABPN1, PACC1, PACRG, PACRGL, PACS1, PACS2, PACSIN1, PACSIN2, PADI2, PADI4, PAF1, PAFAH1B1, PAFAH1B2, PAFAH1B3, PAFAH2, PAG1, PAGR1, PAH,
PAICS, PAIP1, PAIP2, PAIP2B, PAK1, PAK1IP1, PAK4, PAK6, PALB2, PALD1, PALLD, PALM, PALM2AKAP2, PALM3, PALMD, PALS1, PALS2, PAM, PAM16, PAMR1, PAN2, PAN3, PANK1, PANK2, PANK3,
PANK4, PANO1, PANX1, PANX2, PAPOLG, PAPPA, PAPSS1, PAPSS2, PAQR3, PAQR4, PAQR7, PAQR8, PAQR9, PARD3, PARD3B, PARD6A, PARD6B, PARD6G, PARG, PARK7, PARL, PARM1, PARN, PARP1, PARP10,
PARP11, PARP12, PARP14, PARP16, PARP2, PARP3, PARP4, PARP6, PARP8, PARPBP, PARS2, PARVA, PARVB, PARVG, PASK, PATJ, PATL1, PATL2, PATZ1, PAWR, PAX2, PAX8, PAXBP1, PAXIP1, PAXX,
PBK, PBLD, PBRM1, PBX1, PBX2, PBX3, PC, PCBD1, PCBD2, PCBP1, PCBP2, PCBP4, PCCA, PCCB, PCDH1, PCDH12, PCDH18, PCDH7, PCDH9, PCDHAC1, PCDHAC2, PCDHGA10, PCDHGA11, PCDHGB7, PCDHGC3,
PCDHGC4, PCED1B, PCF11, PCGF1, PCGF2, PCGF3, PCGF5, PCID2, PCIF1, PCK1, PCK2, PCLAF, PCM1, PCMT1, PCMTD1, PCNA, PCNP, PCNT, PCNX1, PCNX2, PCNX3, PCNX4, PCOLCE, PCP4, PCSK1,
PCSK4, PCSK7, PCTP, PCYOX1L, PCYT1A, PCYT2, PDAP1, PDCD10, PDCD11, PDCD1LG2, PDCD2, PDCD4, PDCD5, PDCD6, PDCD6IP, PDCD7, PDCL, PDCL2, PDCL3, PDE11A, PDE3B, PDE4A, PDE4B, PDE4C, PDE4D,
PDE5A, PDE6D, PDE7A, PDE8A, PDF, PDGFB, PDGFC, PDGFD, PDGFRA, PDGFRB, PDHA1, PDHB, PDHX, PDIA3, PDIA4, PDIA5, PDIA6, PDIK1L, PDK1, PDK2, PDLIM1, PDLIM2, PDLIM3, PDLIM5, PDLIM7,
PDP1, PDP2, PDPK1, PDRG1, PDS5A, PDS5B, PDSS1, PDSS2, PDXDC1, PDXK, PDXP, PDZD11, PDZD2, PDZD8, PDZD9, PDZK1IP1, PDZRN3, PEAK1, PEAK3, PEAR1, PECAM1, PECR, PEDS1, PEDS1-UBE2V1, PEG10,
PELI3, PELO, PELP1, PEMT, PENK, PER1, PER2, PER3, PERP, PES1, PET100, PET117, PEX1, PEX10, PEX12, PEX13, PEX14, PEX16, PEX26, PEX3, PEX5, PEX5L, PEX6, PEX7, PFAS,
PFDN1, PFDN2, PFDN5, PFKFB1, PFKFB2, PFKFB3, PFKFB4, PFKL, PFKM, PFKP, PFN1, PFN2, PFN3, PFN4, PGAM1, PGAM5, PGAP1, PGAP2, PGAP3, PGAP4, PGBD1, PGBD2, PGBD3, PGBD4, PGBD5,
PGCKA1, PGD, PGGHG, PGK1, PGLS, PGM2, PGM2L1, PGM3, PGP, PGPEP1, PGRMC1, PGRMC2, PGS1, PHACTR1, PHACTR2, PHACTR3, PHACTR4, PHAF1, PHAX, PHB1, PHB2, PHC2, PHC3, PHETA1, PHF1,
PHF10, PHF11, PHF12, PHF13, PHF14, PHF19, PHF2, PHF20L1, PHF21A, PHF23, PHF24, PHF3, PHF5A, PHF6, PHF7, PHF8, PHGDH, PHGR1, PHIP, PHKA2, PHKB, PHKG1, PHKG2, PHLDA1, PHLDB1,
PHLDB2, PHLDB3, PHLPP1, PHLPP2, PHOSPHO1, PHOSPHO2, PHPT1, PHRF1, PHTF1, PHTF2, PHYH, PHYHD1, PHYHIP, PHYKPL, PI16, PI4K2A, PI4K2B, PI4KA, PI4KB, PIANP, PIAS1, PIAS2, PIAS3, PIAS4, PIBF1,
PICALM, PIDD1, PIERCE1, PIERCE2, PIEZO1, PIEZO2, PIF1, PIGA, PIGB, PIGBOS1, PIGC, PIGF, PIGG, PIGH, PIGK, PIGL, PIGM, PIGN, PIGO, PIGP, PIGS, PIGT, PIGU, PIGV, PIGW,
PIGX, PIGY, PIGZ, PIH1D1, PIH1D2, PIK3AP1, PIK3C2A, PIK3C2B, PIK3C3, PIK3CA, PIK3CB, PIK3CD, PIK3CG, PIK3IP1, PIK3R1, PIK3R2, PIK3R3, PIK3R5, PIKFYVE, PILRA, PIM1, PIM2, PIM3, PIN1, PINK1,
PINLYP, PINX1, PIP4K2A, PIP4K2B, PIP4K2C, PIP4P1, PIP4P2, PIP5K1A, PIP5K1B, PIP5K1C, PIP5KL1, PIPOX, PIR, PISD, PITHD1, PITPNA, PITPNM1, PITPNM3, PITRM1, PITX2, PIWIL2, PIWIL4, PJA1, PJA2, PJVK,
PKD1, PKD1L2, PKD2, PKD2L2, PKDCC, PKIA, PKIB, PKIG, PKLR, PKM, PKMYT1, PKN1, PKN2, PKN3, PKNOX1, PKNOX2, PKP4, PLA2G12A, PLA2G15, PLA2G2C, PLA2G4A, PLA2G4B, PLA2G4C, PLA2G5, PLA2G6,
PLAA, PLAAT3, PLAAT5, PLAC8, PLAC9, PLAG1, PLAGL1, PLAGL2, PLAT, PLAU, PLAUR, PLB1, PLBD1, PLBD2, PLCB1, PLCB2, PLCB3, PLCB4, PLCD1, PLCD3, PLCG1, PLCG2, PLCH1, PLCH2, PLCL1,
PLCL2, PLCXD1, PLCXD2, PLD1, PLD2, PLD3, PLD4, PLD6, PLEC, PLEK, PLEKHA1, PLEKHA2, PLEKHA3, PLEKHA5, PLEKHA6, PLEKHA7, PLEKHA8, PLEKHB1, PLEKHB2, PLEKHF1, PLEKHF2, PLEKHG1, PLEKHG2, PLEKHG3, PLEKHG4,
PLEKHG5, PLEKHG7, PLEKHH1, PLEKHH3, PLEKHJ1, PLEKHM1, PLEKHM2, PLEKHM3, PLEKHN1, PLEKHO1, PLEKHO2, PLGRKT, PLIN2, PLIN3, PLIN5, PLK1, PLK2, PLK3, PLK4, PLLP, PLOD1, PLOD2, PLOD3, PLP1, PLP2,
PLPBP, PLPP1, PLPP3, PLPP4, PLPP5, PLPP6, PLPPR3, PLRG1, PLS1, PLS3, PLSCR1, PLSCR2, PLSCR3, PLSCR4, PLSCR5, PLTP, PLVAP, PLXDC1, PLXDC2, PLXNA2, PLXNA4, PLXNB1, PLXNB2, PLXNB3, PLXNC1,
PLXND1, PM20D2, PMAIP1, PMEL, PMEPA1, PMF1, PMFBP1, PML, PMM1, PMM2, PMPCA, PMPCB, PMS1, PMS2, PMVK, PNCK, PNISR, PNKD, PNKP, PNMA1, PNMA8A, PNMA8C, PNMT, PNN, PNO1,
PNP, PNPLA1, PNPLA2, PNPLA7, PNPLA8, PNPT1, PNRC1, PNRC2, POC1A, POC1B, POC1B-GALNT4, POC5, PODXL2, POFUT1, POFUT2, POFUT3, POFUT4, POGK, POGLUT1, POGLUT2, POGLUT3, POGZ, POLA1, POLA2, POLB,
POLD1, POLD2, POLD3, POLD4, POLDIP2, POLDIP3, POLE, POLE2, POLE3, POLE4, POLG, POLG2, POLH, POLI, POLL, POLM, POLN, POLQ, POLR1A, POLR1B, POLR1C, POLR1D, POLR1E, POLR1F, POLR1G,
POLR2A, POLR2B, POLR2C, POLR2D, POLR2E, POLR2G, POLR2H, POLR2I, POLR2K, POLR2L, POLR2M, POLR3A, POLR3B, POLR3C, POLR3D, POLR3E, POLR3F, POLR3G, POLR3GL, POLR3H, POLR3K, POLRMT, POM121, POM121L2, POMC,
POMGNT1, POMGNT2, POMK, POMP, POMT1, POMT2, PON2, POP1, POP4, POP7, POPDC2, POPDC3, POR, PORCN, POT1, POU2F1, POU2F2, POU2F3, POU3F2, POU6F1, POU6F2, PPA1, PPA2, PPAN, PPARD,
PPARG, PPARGC1A, PPARGC1B, PPAT, PPCDC, PPCS, PPDPF, PPEF1, PPFIA1, PPFIA2, PPFIA3, PPFIA4, PPFIBP1, PPFIBP2, PPHLN1, PPIA, PPIB, PPID, PPIE, PPIF, PPIG, PPIH, PPIL2, PPIL3, PPIL4,
PPIL6, PPIP5K2, PPM1A, PPM1B, PPM1D, PPM1F, PPM1G, PPM1H, PPM1J, PPM1K, PPME1, PPOX, PPP1CA, PPP1CB, PPP1CC, PPP1R10, PPP1R11, PPP1R12A, PPP1R12B, PPP1R12C, PPP1R13L, PPP1R14A, PPP1R14B, PPP1R15A, PPP1R15B,
PPP1R16A, PPP1R16B, PPP1R18, PPP1R2, PPP1R21, PPP1R35, PPP1R37, PPP1R3C, PPP1R3D, PPP1R3E, PPP1R3F, PPP1R42, PPP1R8, PPP1R9A, PPP1R9B, PPP2CA, PPP2CB, PPP2R1A, PPP2R1B, PPP2R2A, PPP2R2B, PPP2R2D, PPP2R3A, PPP2R3B, PPP2R3C,
PPP2R5A, PPP2R5B, PPP2R5C, PPP2R5D, PPP2R5E, PPP3CB, PPP3CC, PPP3R1, PPP4C, PPP4R2, PPP4R3A, PPP5C, PPP5D1P, PPP6C, PPP6R1, PPP6R2, PPP6R3, PPRC1, PPT1, PPT2, PPTC7, PPWD1, PPY, PQBP1, PRADC1,
PRAM1, PRAME, PRC1, PRCC, PRCD, PRCP, PRDM1, PRDM10, PRDM11, PRDM13, PRDM15, PRDM16, PRDM2, PRDM4, PRDX1, PRDX2, PRDX3, PRDX4, PRDX5, PRDX6, PREB, PRELID1, PRELID2, PRELID3A, PREP,
PREPL, PREX1, PREX2, PRG2, PRH1, PRICKLE1, PRICKLE2, PRICKLE4, PRIM1, PRIM2, PRIMPOL, PRKAA1, PRKAB1, PRKAB2, PRKACA, PRKACB, PRKAG1, PRKAG2, PRKAR2A, PRKAR2B, PRKCA, PRKCB, PRKCD, PRKCE, PRKCH,
PRKCI, PRKCQ, PRKCSH, PRKD1, PRKD3, PRKDC, PRKG2, PRKN, PRKRA, PRKRIP1, PRLR, PRMT1, PRMT2, PRMT2IP, PRMT3, PRMT5, PRMT6, PRMT7, PRMT9, PRND, PRNP, PRNT, PROCA1, PROKR1, PROM1,
PRORP, PROS1, PROSER1, PROSER3, PROX2, PROZ, PRP4K, PRPF18, PRPF19, PRPF3, PRPF31, PRPF38A, PRPF38B, PRPF39, PRPF4, PRPF40A, PRPF40B, PRPF6, PRPF8, PRPH, PRPSAP1, PRPSAP2, PRR11, PRR12, PRR13,
PRR14L, PRR16, PRR3, PRR4, PRR5, PRR5-ARHGAP8, PRR5L, PRR7, PRRC1, PRRC2A, PRRC2B, PRRC2C, PRRG2, PRRG4, PRRT1, PRRT2, PRRX1, PRSS12, PRSS16, PRSS23, PRSS27, PRSS35, PRSS45P, PRSS48, PRSS50,
PRSS51, PRSS57, PRSS8, PRTFDC1, PRTG, PRTN3, PRUNE1, PRUNE2, PRXL2A, PRXL2B, PRXL2C, PSAP, PSAT1, PSCA, PSD, PSD3, PSD4, PSEN1, PSEN2, PSENEN, PSIP1, PSKH1, PSKH2, PSMA1, PSMA2,
PSMA3, PSMA4, PSMA5, PSMA7, PSMB1, PSMB10, PSMB3, PSMB4, PSMB6, PSMB7, PSMB8, PSMB9, PSMC1, PSMC2, PSMC3, PSMC3IP, PSMC4, PSMC5, PSMC6, PSMD1, PSMD10, PSMD11, PSMD12, PSMD13, PSMD14,
PSMD2, PSMD3, PSMD4, PSMD5, PSMD6, PSMD7, PSMD8, PSMD9, PSME3, PSME3IP1, PSME4, PSMF1, PSMG1, PSMG2, PSMG3, PSMG4, PSORS1C1, PSPC1, PSPH, PSRC1, PSTK, PSTPIP1, PSTPIP2, PTAFR, PTAR1,
PTBP1, PTBP2, PTBP3, PTCD1, PTCD2, PTCD3, PTCH1, PTDSS1, PTDSS2, PTEN, PTER, PTGER1, PTGER3, PTGER4, PTGES2, PTGES3, PTGES3L, PTGFRN, PTGIS, PTGR1, PTGR2, PTGR3, PTGS2, PTH1R, PTK2,
PTK2B, PTK6, PTK7, PTMA, PTMS, PTOV1, PTP4A1, PTP4A2, PTPA, PTPDC1, PTPMT1, PTPN1, PTPN12, PTPN13, PTPN18, PTPN2, PTPN21, PTPN22, PTPN23, PTPN3, PTPN4, PTPN5, PTPN6, PTPN7, PTPN9,
PTPRA, PTPRB, PTPRC, PTPRD, PTPRE, PTPRF, PTPRG, PTPRH, PTPRK, PTPRM, PTPRN, PTPRO, PTPRR, PTPRU, PTPRZ1, PTRH2, PTRHD1, PTS, PTTG1, PTTG1IP, PTX3, PUDP, PUF60, PUM1, PUM2,
PUM3, PURA, PURB, PURG, PUS1, PUS10, PUS3, PUS7, PUS7L, PUSL1, PVR, PWP1, PWWP2A, PWWP3A, PXK, PXMP2, PXN, PXT1, PXYLP1, PYCARD, PYCR1, PYCR2, PYCR3, PYGB, PYGO1,
PYGO2, PYM1, PYROXD1, PYROXD2, PYURF, QARS1, QKI, QPCTL, QPRT, QRFPR, QRICH1, QSER1, QSOX1, QSOX2, QTGAL, QTMAN, QTRT1, R3HCC1, R3HCC1L, R3HDM1, R3HDM2, R3HDM4, RAB10, RAB11A, RAB11B,
RAB11FIP1, RAB11FIP2, RAB11FIP3, RAB11FIP4, RAB11FIP5, RAB12, RAB13, RAB14, RAB15, RAB18, RAB1A, RAB1B, RAB21, RAB22A, RAB23, RAB24, RAB26, RAB27A, RAB28, RAB2A, RAB2B, RAB30, RAB31, RAB32, RAB33B,
RAB34, RAB35, RAB37, RAB39A, RAB3A, RAB3B, RAB3C, RAB3D, RAB3GAP1, RAB3GAP2, RAB3IL1, RAB3IP, RAB40C, RAB42, RAB44, RAB4A, RAB4B, RAB5A, RAB5B, RAB5C, RAB5IF, RAB6A, RAB6B, RAB7A, RAB8A,
RAB9A, RABEP1, RABEP2, RABEPK, RABGAP1, RABGAP1L, RABGEF1, RABGGTA, RABGGTB, RABIF, RABL3, RABL6, RAC1, RAC2, RAC3, RACK1, RAD1, RAD17, RAD18, RAD21, RAD21L1, RAD23A, RAD23B, RAD50, RAD51,
RAD51AP1, RAD51AP2, RAD51B, RAD51C, RAD51D, RAD52, RAD54B, RAD54L, RAD9A, RAD9B, RADIL, RAET1E, RAF1, RAG1, RAI1, RAI14, RAI2, RALA, RALB, RALBP1, RALGAPA1, RALGAPB, RALGDS, RALGPS1, RALY,
RALYL, RAMAC, RAMP1, RAN, RANBP1, RANBP10, RANBP17, RANBP2, RANBP3, RANBP6, RANBP9, RANGAP1, RANGRF, RAP1A, RAP1B, RAP1GAP, RAP1GAP2, RAP1GDS1, RAP2A, RAP2B, RAP2C, RAPGEF1, RAPGEF2, RAPGEF3, RAPGEF5,
RAPGEF6, RAPH1, RARA, RARG, RARS1, RARS2, RASA1, RASAL2, RASD1, RASD2, RASGEF1B, RASGEF1C, RASGRF1, RASGRF2, RASGRP2, RASGRP3, RASGRP4, RASIP1, RASL10B, RASL11A, RASL11B, RASL12, RASSF1, RASSF10, RASSF2,
RASSF3, RASSF4, RASSF5, RASSF6, RASSF7, RASSF8, RAVER1, RAVER2, RB1, RB1CC1, RBAK-RBAKDN, RBBP4, RBBP5, RBBP6, RBBP7, RBBP8, RBCK1, RBFA, RBFOX1, RBFOX2, RBIS, RBKS, RBL1, RBL2, RBM10,
RBM12, RBM12B, RBM14, RBM15, RBM15B, RBM17, RBM18, RBM19, RBM22, RBM23, RBM25, RBM26, RBM27, RBM28, RBM3, RBM33, RBM34, RBM38, RBM39, RBM4, RBM42, RBM45, RBM46, RBM47, RBM48,
RBM4B, RBM5, RBM6, RBM7, RBM8A, RBMS1, RBMS3, RBMX, RBMX2, RBMXL1, RBP5, RBPJ, RBPJL, RBPMS, RBSN, RBX1, RC3H1, RC3H2, RCAN1, RCAN2, RCAN3, RCBTB1, RCBTB2, RCC1, RCC2,
RCCD1, RCE1, RCHY1, RCN1, RCN2, RCN3, RCOR1, RCOR3, RCSD1, RDH10, RDH13, RDH14, RDH5, RDX, RECQL, RECQL4, RECQL5, REDIC1, REEP1, REEP2, REEP3, REEP4, REEP5, REEP6, REG4,
REL, RELA, RELCH, RELL1, RELL2, RELN, RELT, REM2, REN, REPIN1, REPS1, REPS2, RER1, RERE, RERG, RERGL, RESF1, REST, RETREG1, RETREG2, RETREG3, RETSAT, REV1, REV3L, REX1BD,
REXO1, REXO4, REXO5, RFC1, RFC2, RFC3, RFC4, RFESD, RFFL, RFK, RFLNA, RFNG, RFPL2, RFPL4B, RFT1, RFTN1, RFWD3, RFX1, RFX2, RFX3, RFX4, RFX5, RFX6, RFX7, RFX8,
RFXANK, RGCC, RGL1, RGL2, RGL4, RGMA, RGMB, RGP1, RGS1, RGS10, RGS12, RGS14, RGS18, RGS19, RGS2, RGS20, RGS22, RGS3, RGS4, RGS5, RGS6, RGS7, RGS9, RGS9BP, RHAG,
RHBDD1, RHBDD2, RHBDD3, RHBDF1, RHBDF2, RHBDL1, RHCE, RHD, RHEB, RHEBL1, RHEX, RHNO1, RHOA, RHOB, RHOBTB1, RHOBTB2, RHOBTB3, RHOC, RHOF, RHOG, RHOH, RHOT1, RHOT2, RHPN1, RHPN2,
RIBC1, RIC1, RIC8A, RIC8B, RICTOR, RIDA, RIF1, RIGI, RILP, RILPL1, RILPL2, RIMKLA, RIMKLB, RIMOC1, RIMS1, RIMS2, RIMS4, RIN1, RIN2, RIN3, RING1, RINL, RINT1, RIOK1, RIOK2,
RIOX1, RIPK1, RIPK2, RIPK3, RIPOR1, RIPOR2, RIPOR3, RIT1, RITA1, RLF, RLIG1, RLIM, RMC1, RMDN1, RMDN2, RMDN3, RMI1, RMND1, RMND5A, RMND5B, RNASE1, RNASE11, RNASE2, RNASE3, RNASE4,
RNASE6, RNASE7, RNASEH1, RNASEH2A, RNASEH2B, RNASEK, RNASEK-C17orf49, RNASEL, RNASET2, RND2, RND3, RNF10, RNF103, RNF11, RNF111, RNF112, RNF113A, RNF114, RNF115, RNF121, RNF123, RNF125, RNF126, RNF13, RNF130,
RNF135, RNF138, RNF139, RNF14, RNF141, RNF144A, RNF144B, RNF145, RNF146, RNF149, RNF151, RNF152, RNF157, RNF166, RNF167, RNF168, RNF169, RNF170, RNF180, RNF181, RNF182, RNF185, RNF187, RNF19A, RNF19B,
RNF2, RNF207, RNF208, RNF212, RNF212B, RNF213, RNF214, RNF215, RNF216, RNF217, RNF220, RNF225, RNF227, RNF24, RNF26, RNF32, RNF34, RNF38, RNF4, RNF40, RNF41, RNF43, RNF44, RNF5, RNF6,
RNF7, RNF8, RNFT1, RNFT2, RNGTT, RNH1, RNLS, RNMT, RNPC3, RNPEP, RNPEPL1, RNPS1, RO60, ROBO1, ROBO3, ROBO4, ROCK2, ROGDI, ROM1, ROMO1, ROR1, ROR2, ROS1, RP1, RP2,
RP9, RPA1, RPA2, RPA3, RPAIN, RPAP1, RPAP2, RPAP3, RPEL1, RPF1, RPF2, RPGR, RPGRIP1, RPIA, RPL10, RPL10A, RPL11, RPL12, RPL13, RPL13A, RPL14, RPL15, RPL17, RPL17-C18orf32, RPL18,
RPL18A, RPL19, RPL21, RPL22, RPL22L1, RPL23, RPL23A, RPL24, RPL26, RPL26L1, RPL27, RPL27A, RPL28, RPL29, RPL3, RPL30, RPL31, RPL32, RPL34, RPL35, RPL35A, RPL36, RPL36A, RPL36A-HNRNPH2, RPL36AL,
RPL37, RPL37A, RPL38, RPL39, RPL3L, RPL4, RPL41, RPL5, RPL6, RPL7, RPL7A, RPL7L1, RPL8, RPL9, RPLP0, RPLP1, RPLP2, RPN1, RPN2, RPP14, RPP25L, RPP30, RPP38, RPP40, RPRD1A,
RPRD1B, RPRD2, RPS10, RPS10-NUDT3, RPS11, RPS12, RPS13, RPS14, RPS15, RPS15A, RPS16, RPS17, RPS18, RPS19, RPS19BP1, RPS2, RPS20, RPS21, RPS23, RPS24, RPS25, RPS26, RPS27, RPS27L, RPS28,
RPS29, RPS3, RPS3A, RPS4X, RPS5, RPS6, RPS6KA1, RPS6KA2, RPS6KA4, RPS6KA5, RPS6KB2, RPS6KC1, RPS6KL1, RPS7, RPS8, RPS9, RPSA, RPTOR, RPUSD1, RPUSD2, RPUSD4, RRAGA, RRAGC, RRAS, RRAS2,
RRBP1, RREB1, RRH, RRM1, RRM2, RRM2B, RRN3, RRP1, RRP12, RRP15, RRP1B, RRP36, RRP8, RRP9, RRS1, RSAD1, RSAD2, RSBN1, RSBN1L, RSF1, RSL1D1, RSL24D1, RSPH14, RSPH3, RSPH4A,
RSPH6A, RSPO2, RSPO4, RSPRY1, RSRC1, RSRC2, RSRP1, RSU1, RTBDN, RTCA, RTCB, RTEL1, RTEL1-TNFRSF6B, RTF1, RTF2, RTKN, RTL10, RTL8A, RTL8C, RTL9, RTN1, RTN2, RTN3, RTN4, RTN4IP1,
RTN4R, RTN4RL2, RTP3, RTRAF, RTTN, RUBCN, RUBCNL, RUFY1, RUFY2, RUFY3, RUFY4, RUNDC1, RUNDC3A, RUNX1, RUNX1T1, RUNX3, RUSC1, RUSC2, RUSF1, RUVBL1, RUVBL2, RWDD1, RWDD2A, RWDD2B, RWDD3,
RWDD4, RXFP3, RXFP4, RXRA, RXRB, RXRG, RXYLT1, RYK, RYR2, RYR3, S100A1, S100A10, S100A11, S100A12, S100A13, S100A14, S100A16, S100A2, S100A4, S100A5, S100A6, S100A8, S100A9, S100B, S100PBP,
S100Z, S1PR2, SAAL1, SAC3D1, SACK1A, SACK1D, SACK1E, SACK1F, SACK1G, SACK1H, SACM1L, SACS, SAE1, SAFB, SAFB2, SALL1, SALL2, SAMD10, SAMD11, SAMD13, SAMD3, SAMD4A, SAMD4B, SAMD8, SAMD9,
SAMM50, SAMSN1, SAMTOR, SANBR, SAP18, SAP30, SAP30BP, SAP30L, SAPCD2, SAR1A, SAR1B, SARAF, SARNP, SARS1, SARS2, SART1, SART3, SASH1, SASH3, SASS6, SAT1, SAT2, SATB1, SATB2, SATL1,
SAV1, SAXO1, SAXO2, SAXO5, SAXO6, SBDS, SBF1, SBF2, SBK2, SBNO1, SBNO2, SC5D, SCAF1, SCAF11, SCAF4, SCAF8, SCAI, SCAMP1, SCAMP2, SCAMP3, SCAMP4, SCAMP5, SCAND1, SCAND3, SCAP,
SCAPER, SCARA5, SCARB1, SCARB2, SCD, SCFD1, SCFD2, SCG3, SCG5, SCGB2A1, SCGB3A2, SCGN, SCHIP1, SCIMP, SCLT1, SCLY, SCMH1, SCML4, SCN2A, SCN3A, SCN4B, SCN5A, SCN8A, SCN9A, SCNM1,
SCNN1A, SCNN1B, SCNN1G, SCO1, SCO2, SCP2, SCRIB, SCRN1, SCRN2, SCRN3, SCRT1, SCRT2, SCT, SCTR, SCYL1, SCYL2, SDAD1, SDC1, SDC2, SDC3, SDC4, SDCBP, SDCBP2, SDCCAG8, SDE2,
SDF2, SDF2L1, SDF4, SDHA, SDHAF1, SDHAF2, SDHAF3, SDHAF4, SDHB, SDHC, SDHD, SDK1, SDK2, SDR39U1, SDS, SDSL, SEC11A, SEC11C, SEC13, SEC14L1, SEC14L4, SEC14L5, SEC16A, SEC16B, SEC22A,
SEC22B, SEC22C, SEC23A, SEC23B, SEC23IP, SEC24A, SEC24B, SEC24C, SEC24D, SEC31A, SEC31B, SEC61A1, SEC61A2, SEC61B, SEC61G, SEC62, SEC63, SECISBP2, SECISBP2L, SECTM1, SEH1L, SEL1L, SEL1L2, SEL1L3, SELENBP1,
SELENOF, SELENOH, SELENOI, SELENOK, SELENOM, SELENON, SELENOP, SELENOS, SELENOT, SELENOW, SELL, SELPLG, SEM1, SEMA3A, SEMA3B, SEMA3C, SEMA3D, SEMA3E, SEMA3F, SEMA4A, SEMA4B, SEMA4C, SEMA4D, SEMA5A, SEMA5B,
SEMA6A, SEMA6B, SEMA6C, SEMA6D, SEMA7A, SENP1, SENP2, SENP3, SENP3-EIF4A1, SENP5, SENP6, SENP7, SENP8, SEPHS1, SEPHS2, SEPSECS, SEPTIN1, SEPTIN10, SEPTIN11, SEPTIN2, SEPTIN4, SEPTIN5, SEPTIN7, SEPTIN8, SEPTIN9,
SERAC1, SERBP1, SERF2, SERGEF, SERHL2, SERINC1, SERINC3, SERINC4, SERINC5, SERP1, SERPINA1, SERPINA7, SERPINB1, SERPINB10, SERPINB6, SERPINB8, SERPINB9, SERPINE1, SERPINE2, SERPINF1, SERPING1, SERPINH1, SERPINI1, SERTAD1, SERTAD2,
SERTAD3, SERTM1, SESN1, SESN2, SESN3, SESTD1, SET, SETBP1, SETD1A, SETD1B, SETD2, SETD3, SETD4, SETD5, SETD6, SETD9, SETDB1, SETDB2, SETX, SEZ6, SEZ6L, SF1, SF3A2, SF3A3, SF3B1,
SF3B2, SF3B3, SF3B4, SF3B5, SF3B6, SFI1, SFMBT2, SFN, SFPQ, SFR1, SFRP5, SFSWAP, SFT2D1, SFT2D2, SFT2D3, SFTA2, SFTPA1, SFTPA2, SFTPD, SFXN1, SFXN2, SFXN4, SFXN5, SGCZ, SGF29,
SGIP1, SGK1, SGK2, SGK3, SGMS1, SGMS2, SGO1, SGO2, SGPL1, SGPP1, SGPP2, SGSH, SGSM2, SGSM3, SGTA, SGTB, SH2B1, SH2B2, SH2B3, SH2D2A, SH2D3A, SH2D3C, SH2D4A, SH2D4B, SH2D5,
SH2D6, SH2D7, SH3BGR, SH3BGRL2, SH3BGRL3, SH3BP1, SH3BP4, SH3BP5L, SH3GL1, SH3GL3, SH3GLB1, SH3KBP1, SH3RF1, SH3RF2, SH3RF3, SH3TC1, SH3TC2, SH3YL1, SHANK2, SHARPIN, SHB, SHBG, SHC1, SHC4, SHCBP1,
SHD, SHE, SHF, SHH, SHISA5, SHISA6, SHISA7, SHISAL2A, SHISAL2B, SHLD2, SHLD3, SHOC1, SHOC2, SHOX2, SHPRH, SHQ1, SHROOM1, SHROOM3, SHTN1, SIAE, SIAH1, SIAH2, SIDT2, SIGIRR, SIGLEC10,
SIGLEC14, SIGLEC15, SIGLEC5, SIGLEC6, SIGLECL1, SIK2, SIK3, SIKE1, SIL1, SIN3B, SINHCAF, SIPA1, SIPA1L1, SIPA1L3, SIRAL2, SIRPB1, SIRPB2, SIRT1, SIRT2, SIRT3, SIRT5, SIRT6, SIRT7, SIVA1, SIX1,
SIX2, SIX4, SIX5, SKA1, SKA2, SKA3, SKAP2, SKI, SKIC2, SKIC3, SKIC8, SKIDA1, SKIL, SKP1, SKP2, SLA, SLAIN2, SLAMF1, SLAMF7, SLAMF8, SLBP, SLC10A2, SLC10A3, SLC10A4, SLC10A7
